# CDX4 (caudal type homeobox 4)

Organism: Homo sapiens
Source: ChEA3 tissue library, liver
Content: genes co-expressed with the factor in samples of this tissue

Co-expressed genes (300):
OR5AR1, OR5D13, NR1H5P, DEFB125, RP1-172N19.4, LARP1BP3, RP4-667H12.4, KRTAP25-1, RP1-142F18.2, RP11-60C6.6, OR5AP2, ZNF734P, BX682235.1, OR4D11, RP11-758I14.2, CTA-326K9.1, IFNA14, RP11-44N12.4, RP11-55C6.1, RP11-1K3.1, RP11-296C13.1, OR4A2P, OR2B4P, TSEN2P1, OR10T1P,
VN1R6P, REG1CP, SPANXN2, MRPL42P2, GNPATP, RP11-196G18.1, RP11-68D16.2, RP6-60B16.1, ZNF92P2, KRTAP19-7, ARF1P1, DEFB136, RP4-717M23.2, OR9R1P, OR10AK1P, ICE2P2, RRM2P4, RP11-571E6.1, SETP16, RP11-421N10.1, CTB-161J7.2, CTD-2011G17.1, RPL32P14, AC112220.2, RP11-25C15.1,
OR7G2, OR10K1, RP11-344G13.2, RP5-1158E12.2, RP11-1003J3.1, NMD3P2, ZNF847P, RP11-746P2.6, NIFKP8, RP1-107N3.1, ZNF479, RP11-14N4.1, CRYGA, RP11-536P16.4, RP11-10F11.2, RP11-543F8.3, TRBV8-1, OR5BL1P, RP11-454P7.1, LRRC34P1, RP11-158C21.2, MRPS18BP2, THAP12P6, STATH, RP11-345K9.3,
OR4F14P, PPP1R10P1, RP11-10A7.1, OR8A2P, RP11-312B18.1, MTCO2P4, TRAV11, VN1R8P, MRPL15P1, RP11-29B11.5, RP11-185H22.1, DUSP12P1, RP11-530I17.2, OR5D3, LYPLA1P2, TRAPPC2P2, RP11-28O3.1, RP13-75G22.1, KB-1562D12.3, RP11-37J13.1, HSPD1P15, FCRL4, MRPS33P3, AC092570.3, RP11-38O14.5,
RP11-822E23.3, CYCSP5, TIMM17BP1, RP11-313H3.1, RP11-10F11.3, RP11-1008M1.1, YR211F11.2, RP11-307N16.7, RFPL4AP5, OR4D6, RP1-302D9.5, MOXD2P, RP11-68D16.1, RP11-678G14.6, RP11-170L9.1, AHCYP5, ZNF33CP, OR3D1P, RPA2P2, AC011999.1, RP6-127F18.2, CTD-2336H13.1, RP11-216M21.9, RP11-420H19.1, ASNSP6,
OR2AQ1P, RP1-298M8.1, RP11-536P16.8, CRYGC, RP11-566K19.9, RP11-432M8.3, CTC-535M15.1, RP11-665C14.1, FAM47DP, KCTD9P6, RP11-511P7.4, OTOP1, OR6P1, RP11-701B6.1, IQCJ, AC152010.1, MTND5P33, OR4D9, LL0XNC01-221F2.2, P2RY10BP, TEX28, SYF2P1, MTCO1P6, OR1N2, RPS6P12,
RP11-554D14.5, TAS2R2, RP11-680E19.2, CNN2P12, CTAGE16P, ABC12-47043100G14.2, CTD-2342I9.1, CTD-2020P22.1, TRIM60P13, RP11-485O14.1, RP11-484D4.3, RP11-218D6.3, CTD-2200P10.1, DDX43P2, OR13D1, RP11-807E13.2, RP11-409C19.2, TRIM43CP, AC009313.2, RP11-763B22.11, RP5-891H21.1, FTH1P6, AC133551.1, PRELID3BP6, MTND4P34,
SLC9B1P2, RP11-7G12.1, OR7E37P, CTC-830E23.1, RP11-119H12.3, OR7E115P, BSPH1, PSMC1P11, RPL6P9, RP1-321E8.4, GLT6D1, RP11-344N17.9, NF1P5, RP11-304C12.4, GCNT1P5, PCNAP1, RP11-93L14.1, RP3-455H14.1, OR1A2, ARF4P3, AMMECR1LP1, WDR95P, GEMIN2P2, RP11-23B7.4, KRT33B,
UBE2D3P3, RP11-65E10.1, EEF1A1P32, RP11-560B16.5, TRIM49B, RP11-665E10.5, RAB28P4, LINC02914, FAM166AP6, RP11-499P1.1, OR1E3, RPL7AP58, CICP26, IFNA13, PA2G4P2, RP11-346C16.6, TRIM51HP, IFNWP18, SPATA31D2P, AC005008.3, RP11-345E19.2, CA10, DUSP29, RP11-51E20.1, CTD-2195M18.2,
TACC1P1, OPALIN, RP11-517A5.6, SPINT4, IFNWP9, PSMC1P4, DEFB134, HNRNPA1P26, RP11-114G11.3, PGBD4P2, RP11-69M1.1, OR7E15P, KATNBL1P4, AC068831.12, AC006130.4, RP11-85D18.1, TMPRSS11A, RP11-572P18.2, ODF4, RP3-510O8.3, RTP1, CRIPTOP4, PDZPH1P, OR2AS1P, XTBD1P3,
POM121L8P, RP11-43A1.1, OR9K1P, CTB-52I2.3, KYNUP1, RP11-713C19.2, BNIP3P19, RP11-395A23.1, RP11-681L4.2, RP11-648M2.1, RP11-103C3.2, TP53TG3F, OR5D2P, RP11-510I21.1, HDAC1P2, RP11-162I7.2, CTD-2160D9.1, RP11-278L15.3, SLC25A31, LYZL4, RP11-407N17.2, PDCL2P1, DDX39AP1, TRAV4, GOLGA8EP,
SLC5A4P1, RP11-424E7.6, CTD-3131K8.1, BOLA3P4, OR2M5, PRSS37, ACTL9, MTCYBP19, NPM1P32, AC092646.1, B4GALNT2P1, MAP3K19, ARL6IP1P2, OR7E116P, SPAM1, SSX11P, VN1R10P, SLC35G3, DNAJA1P4, RP11-576N17.4, NF1P1, CCNHP1, CNN2P2, VN2R3P, AC087499.5
